Transcription factor: AT5G22990 (part 1 of 2)
Species: Arabidopsis thaliana
Database: AGRIS AtRegNet

DAP-seq targets, PMID 27203113 (4330):
3BETAHSD/D2, 4CL1, 4CL3, 4CL5, 5PTASE11, A/N-InvD, A/N-InvF, AAE11, AAE3, AAP1, AAT1, ABA2, ABCB19, ABCB23, ABCB28, ABCB3, ABCB7, ABCC14, ABCC5, ABCF4, ABCG16, ABCG19, ABCG21, ABCG25, ABCG31,
ABCG32, ABCG35, ABCG6, ABCI18, ABCI21, ABCI8, ABF3, ABO5, ABO6, ABR1, ACA.l, ACA4, ACA8, ACD1-LIKE, ACD2, ACDO1, ACHT2, ACLA-3, ACLB-2, ACR7, ACR9, ACS12, ACS7, ACT8, ACX4,
ACYB-2, ADAP, ADC2, ADF9, ADK1, ADL6, ADS1, ADT2, ADT5, AFH1, AFP2, AFP3, AGD5, AGO2, AGO5, AGP1, AGP16, AGP31, AGP7, AGY1, AHG1, AHL1, AHL18, AKINBETA1, AKRP,
ALA3, ALB4, ALDH2B7, ALDH6B2, ALKBH2, ALMT9, ALPHA-SNAP2, ALS3, AMS, AMT1;1, AMT1;4, AN, ANX2, AO1, AOS, AP4.3A, APD2, APE2, APEM9, APG1, APG5, APG8H, APM1, APO2, APRL7,
APS3, APS4, APT3, APTX, APX3, APX6, APY1, AR401, ARA-2, ARA12, ARA4, ARABIDILLO-1, ARC5, ARD4, ARF10, ARF6, ARF9, ARFA1D, ARI11, ARI2, ARI6, ARI8, ARI9, ARO1, ARP2,
ARP6, ARR11, ARR4, ARR9, ArRABA1h, ASG8, ASHR2, ASIL1, ASP4, ASPG1, AST91, ASY3, AT1G01170, AT1G01180, AT1G01250, AT1G01260, AT1G01300, AT1G01310, AT1G01355, AT1G01500, AT1G01540, AT1G01570, AT1G01980, AT1G02070, AT1G02391,
AT1G02410, AT1G02460, AT1G02470, AT1G02570, AT1G02700, AT1G02810, AT1G02816, AT1G03010, AT1G03260, AT1G03370, AT1G03640, AT1G03720, AT1G03830, AT1G03910, AT1G04210, AT1G04350, AT1G04360, AT1G04425, AT1G04457, AT1G04500, AT1G04680, AT1G04970, AT1G05020, AT1G05040, AT1G05140,
AT1G05270, AT1G05370, AT1G05380, AT1G05400, AT1G05430, AT1G05577, AT1G05640, AT1G05670, AT1G05785, AT1G06002, AT1G06070, AT1G06090, AT1G06148, AT1G06270, AT1G06475, AT1G06620, AT1G06760, AT1G06840, AT1G07070, AT1G07080, AT1G07200, AT1G07210, AT1G07270, AT1G07280, AT1G07400,
AT1G07520, AT1G07728, AT1G07740, AT1G07920, AT1G07930, AT1G08160, AT1G08315, AT1G08580, AT1G08592, AT1G09250, AT1G09310, AT1G09390, AT1G09400, AT1G09750, AT1G10050, AT1G10380, AT1G10538, AT1G10580, AT1G10720, AT1G10850, AT1G10880, AT1G11210, AT1G11220, AT1G11270, AT1G11360,
AT1G11370, AT1G11740, AT1G11770, AT1G11800, AT1G11940, AT1G11960, AT1G11970, AT1G12130, AT1G12160, AT1G12190, AT1G12244, AT1G12330, AT1G12390, AT1G12530, AT1G12620, AT1G12663, AT1G12760, AT1G13130, AT1G13360, AT1G13605, AT1G13670, AT1G13810, AT1G13820, AT1G13930, AT1G13990,
AT1G14040, AT1G14230, AT1G14345, AT1G14430, AT1G14680, AT1G14686, AT1G14780, AT1G14890, AT1G15060, AT1G15130, AT1G15190, AT1G15530, AT1G15590, AT1G15670, AT1G15680, AT1G15710, AT1G15730, AT1G15760, AT1G15930, AT1G16350, AT1G16500, AT1G16690, AT1G16770, AT1G16790, AT1G17030,
AT1G17145, AT1G17160, AT1G17255, AT1G17270, AT1G17310, AT1G17345, AT1G17430, AT1G17450, AT1G17620, AT1G17665, AT1G17744, AT1G17930, AT1G17940, AT1G17970, AT1G18210, AT1G18280, AT1G18310, AT1G18335, AT1G18415, AT1G18530, AT1G18720, AT1G18740, AT1G18760, AT1G18900, AT1G19060,
AT1G19170, AT1G19230, AT1G19290, AT1G19310, AT1G19373, AT1G19620, AT1G19740, AT1G19830, AT1G19900, AT1G19980, AT1G20030, AT1G20100, AT1G20240, AT1G20290, AT1G20300, AT1G20460, AT1G20480, AT1G20657, AT1G20735, AT1G20770, AT1G20880, AT1G20890, AT1G20940, AT1G20990, AT1G21000,
AT1G21010, AT1G21050, AT1G21080, AT1G21220, AT1G21280, AT1G21300, AT1G21320, AT1G21470, AT1G21550, AT1G21651, AT1G21670, AT1G21680, AT1G21738, AT1G21920, AT1G21930, AT1G21940, AT1G21950, AT1G21975, AT1G22010, AT1G22030, AT1G22110, AT1G22140, AT1G22190, AT1G22330, AT1G22403,
AT1G22410, AT1G22420, AT1G22540, AT1G22570, AT1G22610, AT1G22651, AT1G22660, AT1G22882, AT1G22930, AT1G23200, AT1G23205, AT1G23390, AT1G23710, AT1G23770, AT1G24060, AT1G24110, AT1G24130, AT1G24140, AT1G24220, AT1G24485, AT1G24530, AT1G24580, AT1G24620, AT1G25300, AT1G25370,
AT1G25480, AT1G25510, AT1G25570, AT1G26160, AT1G26300, AT1G26540, AT1G26900, AT1G26950, AT1G27050, AT1G27090, AT1G27120, AT1G27190, AT1G27260, AT1G27285, AT1G27490, AT1G27530, AT1G27690, AT1G27990, AT1G28060, AT1G28080, AT1G28135, AT1G28140, AT1G28180, AT1G28240, AT1G28390,
AT1G28400, AT1G28570, AT1G28815, AT1G29020, AT1G29040, AT1G29060, AT1G29080, AT1G29110, AT1G29179, AT1G29195, AT1G29680, AT1G29760, AT1G29850, AT1G29870, AT1G29980, AT1G30050, AT1G30130, AT1G30190, AT1G30200, AT1G30280, AT1G30282, AT1G30290, AT1G30300, AT1G30475, AT1G30515,
AT1G30550, AT1G30590, AT1G30630, AT1G30640, AT1G30700, AT1G30710, AT1G30720, AT1G30740, AT1G30760, AT1G30790, AT1G30814, AT1G30860, AT1G30930, AT1G30935, AT1G31000, AT1G31240, AT1G31450, AT1G31550, AT1G31670, AT1G31690, AT1G31710, AT1G31730, AT1G31780, AT1G31790, AT1G31900,
AT1G31910, AT1G31990, AT1G32260, AT1G32460, AT1G32570, AT1G32580, AT1G32585, AT1G32600, AT1G32730, AT1G32760, AT1G32860, AT1G33320, AT1G33330, AT1G33500, AT1G33610, AT1G33780, AT1G34044, AT1G34100, AT1G34110, AT1G34150, AT1G34160, AT1G34220, AT1G34300, AT1G34510, AT1G34575,
AT1G34630, AT1G35430, AT1G36050, AT1G36105, AT1G36730, AT1G36732, AT1G40104, AT1G42980, AT1G43580, AT1G43610, AT1G43630, AT1G44125, AT1G44770, AT1G44890, AT1G45063, AT1G46552, AT1G46554, AT1G46984, AT1G47350, AT1G47370, AT1G47380, AT1G47670, AT1G47970, AT1G48100, AT1G48170,
AT1G48280, AT1G48340, AT1G48530, AT1G48560, AT1G48730, AT1G48740, AT1G49030, AT1G49060, AT1G49180, AT1G49290, AT1G49450, AT1G49640, AT1G49650, AT1G49790, AT1G49840, AT1G49900, AT1G50040, AT1G50100, AT1G50270, AT1G50380, AT1G50400, AT1G50740, AT1G50890, AT1G51035, AT1G51040,
AT1G51210, AT1G51370, AT1G51380, AT1G51790, AT1G51930, AT1G52000, AT1G52070, AT1G52120, AT1G52190, AT1G52210, AT1G52300, AT1G52320, AT1G52330, AT1G52360, AT1G52600, AT1G52620, AT1G52670, AT1G52870, AT1G52990, AT1G53060, AT1G53080, AT1G53163, AT1G53180, AT1G53260, AT1G53290,
AT1G53340, AT1G53540, AT1G53645, AT1G53770, AT1G54200, AT1G54440, AT1G54530, AT1G54740, AT1G54920, AT1G55040, AT1G55045, AT1G55265, AT1G55280, AT1G55450, AT1G55530, AT1G55690, AT1G55760, AT1G55805, AT1G55830, AT1G55928, AT1G56020, AT1G56350, AT1G56418, AT1G56500, AT1G56520,
AT1G56710, AT1G57650, AT1G57660, AT1G58265, AT1G59453, AT1G59710, AT1G59725, AT1G59850, AT1G59860, AT1G59880, AT1G59910, AT1G59960, AT1G59970, AT1G60240, AT1G60420, AT1G60580, AT1G60783, AT1G60995, AT1G61095, AT1G61260, AT1G61270, AT1G61330, AT1G61410, AT1G61550, AT1G61620,
AT1G61700, AT1G61740, AT1G61760, AT1G61790, AT1G61890, AT1G62030, AT1G62050, AT1G62270, AT1G62310, AT1G62320, AT1G62370, AT1G62422, AT1G62520, AT1G62660, AT1G62680, AT1G62730, AT1G62820, AT1G62850, AT1G62970, AT1G63660, AT1G63730, AT1G63850, AT1G63855, AT1G63870, AT1G64065,
AT1G64190, AT1G64255, AT1G64380, AT1G64450, AT1G64500, AT1G64583, AT1G64590, AT1G64760, AT1G65020, AT1G65070, AT1G65280, AT1G65485, AT1G65486, AT1G65541, AT1G65720, AT1G65760, AT1G65820, AT1G66130, AT1G66190, AT1G66260, AT1G66345, AT1G66540, AT1G66553, AT1G66760, AT1G66810,
AT1G66850, AT1G66890, AT1G67050, AT1G67160, AT1G67300, AT1G67360, AT1G67510, AT1G67750, AT1G67792, AT1G67850, AT1G68110, AT1G68140, AT1G68180, AT1G68200, AT1G68220, AT1G68340, AT1G68380, AT1G68440, AT1G68552, AT1G68568, AT1G68850, AT1G69030, AT1G69060, AT1G69070, AT1G69140,
AT1G69350, AT1G69450, AT1G69460, AT1G69630, AT1G69680, AT1G69760, AT1G69860, AT1G69910, AT1G69980, AT1G69990, AT1G70000, AT1G70220, AT1G70250, AT1G70280, AT1G70420, AT1G70505, AT1G70640, AT1G70680, AT1G70720, AT1G70900, AT1G70944, AT1G71015, AT1G71110, AT1G71150, AT1G71170,
AT1G71210, AT1G71360, AT1G71520, AT1G71691, AT1G71760, AT1G71840, AT1G71970, AT1G72010, AT1G72090, AT1G72200, AT1G72530, AT1G72620, AT1G72790, AT1G72810, AT1G72820, AT1G72890, AT1G72950, AT1G73170, AT1G73200, AT1G73350, AT1G73440, AT1G73510, AT1G73570, AT1G73580, AT1G73620,
AT1G73710, AT1G73740, AT1G73850, AT1G73875, AT1G73885, AT1G74070, AT1G74250, AT1G74410, AT1G74640, AT1G74680, AT1G74780, AT1G74820, AT1G74860, AT1G75200, AT1G75210, AT1G75230, AT1G75360, AT1G75388, AT1G75460, AT1G75510, AT1G75530, AT1G75580, AT1G75590, AT1G75620, AT1G75710,
AT1G75800, AT1G75810, AT1G75880, AT1G75890, AT1G75960, AT1G76070, AT1G76140, AT1G76240, AT1G76250, AT1G76600, AT1G76610, AT1G76910, AT1G76920, AT1G76980, AT1G77100, AT1G77170, AT1G77200, AT1G77260, AT1G77280, AT1G77350, AT1G77405, AT1G77500, AT1G77610, AT1G77640, AT1G77730,
AT1G77780, AT1G77790, AT1G77800, AT1G77840, AT1G77930, AT1G78030, AT1G78040, AT1G78070, AT1G78140, AT1G78180, AT1G78190, AT1G78230, AT1G78260, AT1G78280, AT1G78310, AT1G78330, AT1G78400, AT1G78410, AT1G78790, AT1G78915, AT1G79060, AT1G79130, AT1G79245, AT1G79420, AT1G79570,
AT1G79660, AT1G79890, AT1G80130, AT1G80200, AT1G80290, AT1G80440, AT1G80450, AT1G80530, AT1G80550, AT1G80580, AT1G80620, AT1G80630, AT1G80780, AT1G80850, AT1G80870, AT1G80970, AT1G80980, AT2G01008, AT2G01010, AT2G01020, AT2G01023, AT2G01130, AT2G01300, AT2G01410, AT2G01480,
AT2G01610, AT2G01720, AT2G01810, AT2G01913, AT2G01920, AT2G02430, AT2G02520, AT2G02620, AT2G02870, AT2G02960, AT2G02970, AT2G03000, AT2G03260, AT2G03360, AT2G03410, AT2G03540, AT2G03550, AT2G03900, AT2G04110, AT2G04740, AT2G05518, AT2G05530, AT2G05755, AT2G05790, AT2G05812,
AT2G05920, AT2G06025, AT2G07180, AT2G07420, AT2G07550, AT2G07687, AT2G07704, AT2G07711, AT2G07716, AT2G07806, AT2G07811, AT2G08986, AT2G09795, AT2G10450, AT2G13130, AT2G13350, AT2G13420, AT2G14710, AT2G14830, AT2G14910, AT2G15220, AT2G15630, AT2G15900, AT2G15910, AT2G15980,
AT2G16730, AT2G16760, AT2G16870, AT2G17010, AT2G17030, AT2G17110, AT2G17670, AT2G17705, AT2G17990, AT2G18090, AT2G18100, AT2G18162, AT2G18193, AT2G18245, AT2G18420, AT2G18480, AT2G18540, AT2G18570, AT2G18620, AT2G18840, AT2G18876, AT2G18890, AT2G18917, AT2G19090, AT2G19120,
AT2G19180, AT2G19270, AT2G19310, AT2G19320, AT2G19340, AT2G19350, AT2G19400, AT2G19420, AT2G19572, AT2G19610, AT2G19790, AT2G19940, AT2G20250, AT2G21020, AT2G21110, AT2G21380, AT2G21430, AT2G21680, AT2G21820, AT2G21830, AT2G21960, AT2G21990, AT2G22030, AT2G22050, AT2G22120,
AT2G22270, AT2G22420, AT2G22460, AT2G22520, AT2G22590, AT2G22600, AT2G22720, AT2G22790, AT2G22795, AT2G22890, AT2G22900, AT2G22960, AT2G23160, AT2G23210, AT2G23300, AT2G23330, AT2G23450, AT2G23540, AT2G23755, AT2G23780, AT2G23790, AT2G23808, AT2G24240, AT2G24255, AT2G24310,
AT2G24395, AT2G24460, AT2G24545, AT2G24550, AT2G24761, AT2G24860, AT2G24990, AT2G25150, AT2G25200, AT2G25250, AT2G25460, AT2G25565, AT2G25605, AT2G25625, AT2G25790, AT2G25980, AT2G26340, AT2G26695, AT2G26730, AT2G26780, AT2G26920, AT2G27080, AT2G27200, AT2G27240, AT2G27420,
AT2G27480, AT2G27660, AT2G27730, AT2G27770, AT2G27790, AT2G27830, AT2G27940, AT2G27980, AT2G28080, AT2G28090, AT2G28200, AT2G28310, AT2G28400, AT2G28450, AT2G28780, AT2G28920, AT2G29220, AT2G29660, AT2G29810, AT2G29930, AT2G29970, AT2G30020, AT2G30120, AT2G30150, AT2G30362,
AT2G30430, AT2G30505, AT2G30530, AT2G30550, AT2G30840, AT2G31100, AT2G31240, AT2G31390, AT2G31600, AT2G31690, AT2G31800, AT2G31810, AT2G31820, AT2G31945, AT2G32050, AT2G32070, AT2G32150, AT2G32220, AT2G32350, AT2G32470, AT2G32730, AT2G32795, AT2G33010, AT2G33180, AT2G33320,
AT2G33420, AT2G33430, AT2G33490, AT2G33793, AT2G33830, AT2G34160, AT2G34270, AT2G34340, AT2G34370, AT2G34380, AT2G34540, AT2G34610, AT2G34810, AT2G34840, AT2G34990, AT2G35170, AT2G35200, AT2G35330, AT2G35615, AT2G35820, AT2G36210, AT2G36220, AT2G36470, AT2G36580, AT2G36695,
AT2G36835, AT2G36970, AT2G37000, AT2G37020, AT2G37035, AT2G37190, AT2G37240, AT2G37290, AT2G37320, AT2G37362, AT2G37585, AT2G37730, AT2G37750, AT2G37880, AT2G37950, AT2G38070, AT2G38570, AT2G38580, AT2G38780, AT2G38820, AT2G39040, AT2G39100, AT2G39130, AT2G39210, AT2G39518,
AT2G39580, AT2G39630, AT2G39710, AT2G39950, AT2G39975, AT2G39980, AT2G40116, AT2G40130, AT2G40240, AT2G40480, AT2G40700, AT2G40800, AT2G40815, AT2G41050, AT2G41160, AT2G41190, AT2G41250, AT2G41330, AT2G41475, AT2G41750, AT2G41760, AT2G41790, AT2G41870, AT2G41950, AT2G41990,
AT2G42270, AT2G42290, AT2G42350, AT2G42390, AT2G42550, AT2G42690, AT2G42780, AT2G42900, AT2G42970, AT2G43110, AT2G43270, AT2G43375, AT2G43420, AT2G43800, AT2G44010, AT2G44030, AT2G44040, AT2G44130, AT2G44140, AT2G44310, AT2G44500, AT2G44600, AT2G44660, AT2G44670, AT2G44700,
AT2G44830, AT2G44940, AT2G45010, AT2G45023, AT2G45040, AT2G45120, AT2G45220, AT2G45315, AT2G45403, AT2G45630, AT2G45685, AT2G45695, AT2G45700, AT2G45720, AT2G45730, AT2G45750, AT2G45780, AT2G46000, AT2G46060, AT2G46150, AT2G46170, AT2G46192, AT2G46220, AT2G46300, AT2G46375,
AT2G46520, AT2G46560, AT2G46620, AT2G46900, AT2G46915, AT2G46940, AT2G46995, AT2G47090, AT2G47120, AT2G47150, AT2G47200, AT2G47250, AT2G47350, AT2G47360, AT2G47440, AT2G47500, AT2G47670, AT2G47680, AT2G47780, AT2G48030, AT3G01085, AT3G01170, AT3G01210, AT3G01260, AT3G01350,
AT3G01360, AT3G01410, AT3G01430, AT3G01472, AT3G01490, AT3G01513, AT3G01660, AT3G01730, AT3G02250, AT3G02330, AT3G02340, AT3G02430, AT3G02500, AT3G02690, AT3G02910, AT3G03100, AT3G03210, AT3G03280, AT3G03410, AT3G03440, AT3G03550, AT3G03570, AT3G03980, AT3G04010, AT3G04040,
AT3G04140, AT3G04150, AT3G04270, AT3G04360, AT3G04545, AT3G04550, AT3G04600, AT3G04930, AT3G05155, AT3G05170, AT3G05350, AT3G05410, AT3G05510, AT3G05545, AT3G05685, AT3G05746, AT3G05858, AT3G05910, AT3G05975, AT3G05980, AT3G06240, AT3G06433, AT3G06440, AT3G06460, AT3G06470,
AT3G06530, AT3G06590, AT3G06780, AT3G06840, AT3G07120, AT3G07140, AT3G07150, AT3G07180, AT3G07190, AT3G07250, AT3G07320, AT3G07350, AT3G07440, AT3G07510, AT3G07580, AT3G08740, AT3G08780, AT3G08870, AT3G08890, AT3G08980, AT3G09010, AT3G09030, AT3G09032, AT3G09330, AT3G09340,
AT3G09360, AT3G09440, AT3G09490, AT3G09540, AT3G09550, AT3G09580, AT3G09630, AT3G09690, AT3G10030, AT3G10330, AT3G10510, AT3G10590, AT3G10760, AT3G10915, AT3G10950, AT3G11070, AT3G11130, AT3G11150, AT3G11180, AT3G11405, AT3G11420, AT3G11591, AT3G11690, AT3G11920, AT3G12030,
AT3G12100, AT3G12260, AT3G12830, AT3G12850, AT3G12970, AT3G13229, AT3G13410, AT3G13420, AT3G13670, AT3G14060, AT3G14200, AT3G14205, AT3G14220, AT3G14240, AT3G14320, AT3G14330, AT3G14360, AT3G14840, AT3G14855, AT3G14890, AT3G14960, AT3G15160, AT3G15180, AT3G15200, AT3G15260,
AT3G15350, AT3G15357, AT3G15450, AT3G15470, AT3G15520, AT3G15604, AT3G15690, AT3G15700, AT3G15740, AT3G15800, AT3G15810, AT3G15830, AT3G15900, AT3G15920, AT3G16175, AT3G16210, AT3G16415, AT3G16510, AT3G17070, AT3G17080, AT3G17100, AT3G17120, AT3G17160, AT3G17190, AT3G17350,
AT3G17490, AT3G17550, AT3G17800, AT3G18020, AT3G18215, AT3G18230, AT3G18260, AT3G18350, AT3G18535, AT3G18570, AT3G18670, AT3G18773, AT3G18840, AT3G18930, AT3G18950, AT3G18957, AT3G19020, AT3G19070, AT3G19410, AT3G19520, AT3G19595, AT3G19620, AT3G19660, AT3G19780, AT3G19870,
AT3G19950, AT3G20015, AT3G20170, AT3G20230, AT3G20300, AT3G20362, AT3G20380, AT3G20510, AT3G20541, AT3G21120, AT3G21170, AT3G21290, AT3G21310, AT3G21320, AT3G21330, AT3G21660, AT3G21690, AT3G21791, AT3G21985, AT3G22090, AT3G22100, AT3G22133, AT3G22150, AT3G22160, AT3G22340,
AT3G22345, AT3G22410, AT3G22415, AT3G22968, AT3G22970, AT3G23170, AT3G23605, AT3G23840, AT3G24040, AT3G24080, AT3G24518, AT3G24580, AT3G24670, AT3G24730, AT3G24760, AT3G24790, AT3G24830, AT3G24840, AT3G24860, AT3G24929, AT3G25080, AT3G25160, AT3G25210, AT3G25590, AT3G25600,
AT3G25640, AT3G25700, AT3G25840, AT3G25870, AT3G25950, AT3G26010, AT3G26115, AT3G26370, AT3G26490, AT3G26510, AT3G26580, AT3G26612, AT3G26910, AT3G26950, AT3G27050, AT3G27180, AT3G27210, AT3G27240, AT3G27250, AT3G27270, AT3G27325, AT3G27330, AT3G27350, AT3G27480, AT3G27510,
AT3G27520, AT3G27540, AT3G27550, AT3G27570, AT3G27880, AT3G27910, AT3G27970, AT3G28040, AT3G28350, AT3G28460, AT3G28500, AT3G28580, AT3G28880, AT3G28915, AT3G28945, AT3G29060, AT3G29075, AT3G29153, AT3G29280, AT3G29385, AT3G29680, AT3G29775, AT3G30510, AT3G31420, AT3G31970,
AT3G32047, AT3G32940, AT3G33055, AT3G33058, AT3G33530, AT3G41979, AT3G42725, AT3G43430, AT3G43431, AT3G43710, AT3G43990, AT3G44180, AT3G44205, AT3G44400, AT3G44610, AT3G44690, AT3G44760, AT3G44955, AT3G44970, AT3G45210, AT3G45443, AT3G45540, AT3G45555, AT3G45620, AT3G45630,
AT3G45770, AT3G46020, AT3G46050, AT3G46070, AT3G46190, AT3G46280, AT3G46385, AT3G46450, AT3G46570, AT3G46920, AT3G46930, AT3G46990, AT3G47000, AT3G47030, AT3G47040, AT3G47050, AT3G47080, AT3G47170, AT3G47510, AT3G47800, AT3G47940, AT3G48195, AT3G48210, AT3G48380, AT3G48460,
AT3G48480, AT3G48490, AT3G48800, AT3G48900, AT3G48950, AT3G48980, AT3G49051, AT3G49080, AT3G49115, AT3G49200, AT3G49210, AT3G49220, AT3G49310, AT3G49340, AT3G49610, AT3G49725, AT3G49790, AT3G49900, AT3G49950, AT3G50030, AT3G50170, AT3G50180, AT3G50230, AT3G50300, AT3G50340,
AT3G50350, AT3G50380, AT3G50390, AT3G50400, AT3G50420, AT3G50550, AT3G50650, AT3G50680, AT3G50850, AT3G50860, AT3G51010, AT3G51100, AT3G51110, AT3G51250, AT3G51290, AT3G51660, AT3G51890, AT3G51990, AT3G52030, AT3G52105, AT3G52120, AT3G52360, AT3G52480, AT3G52490, AT3G52500,
AT3G52605, AT3G52680, AT3G52710, AT3G52760, AT3G52870, AT3G53270, AT3G53360, AT3G53370, AT3G53380, AT3G53440, AT3G53680, AT3G53690, AT3G53730, AT3G53810, AT3G53840, AT3G53930, AT3G54200, AT3G54360, AT3G54390, AT3G54440, AT3G54550, AT3G54730, AT3G55070, AT3G55140, AT3G55390,
AT3G55646, AT3G55760, AT3G55780, AT3G55840, AT3G56030, AT3G56060, AT3G56200, AT3G56270, AT3G56360, AT3G56460, AT3G56470, AT3G56550, AT3G56740, AT3G56750, AT3G56820, AT3G57070, AT3G57100, AT3G57120, AT3G57280, AT3G57340, AT3G57350, AT3G57400, AT3G57490, AT3G57500, AT3G57540,
AT3G57570, AT3G57590, AT3G57810, AT3G57830, AT3G57890, AT3G57990, AT3G58050, AT3G58150, AT3G58470, AT3G58510, AT3G58630, AT3G58730, AT3G58760, AT3G59052, AT3G59150, AT3G59230, AT3G59450, AT3G59480, AT3G59630, AT3G59640, AT3G59880, AT3G59940, AT3G59950, AT3G60080, AT3G60110,
AT3G60200, AT3G60370, AT3G60410, AT3G60420, AT3G60440, AT3G60450, AT3G60490, AT3G60580, AT3G60670, AT3G60780, AT3G60960, AT3G60965, AT3G60972, AT3G60980, AT3G61020, AT3G61200, AT3G61300, AT3G61340, AT3G61490, AT3G61550, AT3G61560, AT3G61680, AT3G61715, AT3G61770, AT3G61820,
AT3G61840, AT3G61900, AT3G62110, AT3G62200, AT3G62240, AT3G62270, AT3G62380, AT3G62570, AT3G62580, AT3G62820, AT3G62960, AT3G63070, AT3G63095, AT3G66652, AT4G00030, AT4G00300, AT4G00305, AT4G00390, AT4G00530, AT4G00651, AT4G00750, AT4G00870, AT4G00955, AT4G01110, AT4G01200,
AT4G01280, AT4G01380, AT4G01455, AT4G01460, AT4G01570, AT4G01600, AT4G01650, AT4G01810, AT4G01870, AT4G01883, AT4G01890, AT4G01895, AT4G02030, AT4G02090, AT4G02160, AT4G02220, AT4G02230, AT4G02320, AT4G02340, AT4G02400, AT4G02405, AT4G02410, AT4G02420, AT4G02720, AT4G02740,
AT4G02760, AT4G02820, AT4G02870, AT4G03030, AT4G03130, AT4G03290, AT4G03364, AT4G03540, AT4G03565, AT4G03620, AT4G03635, AT4G03820, AT4G03824, AT4G03965, AT4G04200, AT4G04692, AT4G04940, AT4G04960, AT4G05018, AT4G05070, AT4G05150, AT4G05160, AT4G05240, AT4G05470, AT4G05497,
AT4G05500, AT4G06599, AT4G06700, AT4G06702, AT4G06744, AT4G07990, AT4G08110, AT4G08160, AT4G08170, AT4G08220, AT4G08230, AT4G08280, AT4G08310, AT4G08330, AT4G08351, AT4G08460, AT4G08580, AT4G08695, AT4G08740, AT4G08960, AT4G09040, AT4G09060, AT4G09130, AT4G09520, AT4G09850,
AT4G10000, AT4G10080, AT4G10140, AT4G10370, AT4G10470, AT4G10480, AT4G10490, AT4G10630, AT4G10650, AT4G10790, AT4G10810, AT4G10950, AT4G10970, AT4G11100, AT4G11175, AT4G11200, AT4G11300, AT4G11310, AT4G11350, AT4G11450, AT4G11610, AT4G11670, AT4G11860, AT4G11930, AT4G12060,
AT4G12130, AT4G12340, AT4G12600, AT4G13110, AT4G13210, AT4G13270, AT4G13470, AT4G13710, AT4G13918, AT4G14240, AT4G14250, AT4G14270, AT4G14385, AT4G14460, AT4G14480, AT4G14490, AT4G14600, AT4G14620, AT4G14622, AT4G14930, AT4G15010, AT4G15070, AT4G15260, AT4G15450, AT4G15740,
AT4G15755, AT4G15770, AT4G15960, AT4G15980, AT4G16000, AT4G16060, AT4G16146, AT4G16180, AT4G16190, AT4G16460, AT4G16490, AT4G16563, AT4G16630, AT4G16640, AT4G16650, AT4G16748, AT4G17020, AT4G17080, AT4G17140, AT4G17260, AT4G17410, AT4G17420, AT4G17440, AT4G17616, AT4G17620,
AT4G17650, AT4G17700, AT4G17740, AT4G17780, AT4G17800, AT4G17830, AT4G17840, AT4G17920, AT4G17940, AT4G17975, AT4G18000, AT4G18282, AT4G18335, AT4G18340, AT4G18380, AT4G18490, AT4G18570, AT4G18596, AT4G18670, AT4G18680, AT4G18950, AT4G19095, AT4G19140, AT4G19180, AT4G19390,
AT4G19440, AT4G19740, AT4G19860, AT4G19870, AT4G19890, AT4G19900, AT4G19925, AT4G20000, AT4G20040, AT4G20080, AT4G20160, AT4G20190, AT4G20290, AT4G20330, AT4G20700, AT4G20730, AT4G20800, AT4G20820, AT4G20860, AT4G21020, AT4G21570, AT4G21660, AT4G21903, AT4G21920, AT4G21926
